Arthropathy
Homo sapiens, Enrichr library GeDiPNet 2023

Set type: genes associated with a disease
Resource: http://gedipnet.bicnirrh.res.in/

Genes (19):
ALPL ANKH ATL3 BMP2 CCN6 CHST3 COL11A1 COL2A1 HAMP HFE HGD HJV HPGD LTF MMP14 MMP2 PRG4 SAMHD1 TRPV4
